SLC7A13 (Homo sapiens): relations recorded in curated interaction databases

SLC7A13 interacts with ATL2 (BioGRID) [PMID 33961781]; ERRFI1 (BioGRID) [PMID 20351267].